Gene list: PMC3037835__F5
Species: Homo sapiens
Database: Harmonizome dataset PFOCR Pathway Figure Associations 2024
Description: Major pathways of lipid metabolism in yeast (Pathway Figure Optical Character Recognition, )
Study: PMC3037835
Link: https://pfocr.wikipathways.org/figures/PMC3037835__F5.html
Set type: pathway
Association: protein-pathway associations extracted from figures in published literature
Measurement: association by literature curation

Genes (12):
- CDS1 (CDP-diacylglycerol synthase 1)
- CSH1 (chorionic somatomammotropin hormone 1)
- FEN1 (flap structure-specific endonuclease 1)
- GPD2 (glycerol-3-phosphate dehydrogenase 2)
- GPT2 (glutamic--pyruvic transaminase 2)
- IDI1 (isopentenyl-diphosphate delta isomerase 1)
- MIP (major intrinsic protein of lens fiber)
- PC (pyruvate carboxylase)
- PI3 (peptidase inhibitor 3)
- PLB1 (phospholipase B1)
- PLD1 (phospholipase D1)
- PSD2 (pleckstrin and Sec7 domain containing 2)
